ZNF555 (zinc finger protein 555)
Homo sapiens, TransmiR v3, ChIP-seq

Level 1: binding at a predicted promoter (10):
hsa-mir-10401, hsa-mir-12136, hsa-mir-1291, hsa-mir-3648-1, hsa-mir-3660, hsa-mir-4727, hsa-mir-6724-1, hsa-mir-6724-3, hsa-mir-6851, hsa-mir-8089
